GO0031648 protein destabilization
Mus musculus, miEAA, miRWalk GO mature

microRNAs (20):
- mmu-miR-106a-5p
- mmu-miR-15a-5p
- mmu-miR-17-5p
- mmu-miR-181a-5p
- mmu-miR-195a-5p
- mmu-miR-199a-5p
- mmu-miR-19b-3p
- mmu-miR-206-3p
- mmu-miR-20b-5p
- mmu-miR-26a-5p
- mmu-miR-31-5p
- mmu-miR-324-3p
- mmu-miR-340-5p
- mmu-miR-34a-5p
- mmu-miR-449a-5p
- mmu-miR-541-5p
- mmu-miR-7b-5p
- mmu-miR-9-5p
- mmu-miR-92a-3p
- mmu-miR-93-5p
